Epilepsy
Homo sapiens, Harmonizome dataset DisGeNET Gene-Disease Associations

A brain disorder characterized by episodes of abnormally increased neuronal discharge resulting in transient episodes of sensory or motor neurological dysfunction, or psychic dysfunction. These episodes may or may not be associated with loss of consciousness or convulsions.. A disorder characterized by recurrent episodes of paroxysmal brain dysfunction due to a sudden, disorderly, and excessive neuronal discharge. Epilepsy classification systems are generally based upon: (1) clinical features of the seizure episodes (e.g., motor seizure), (2) etiology (e.g., post-traumatic), (3) anatomic site of seizure origin (e.g., frontal lobe seizure), (4) tendency to spread to other structures in the brain, and (5) temporal patterns (e.g., nocturnal epilepsy) (MeSH).|A disorder characterized by recurrent seizures (Experimental Factor Ontology, EFO_0000474)

Link: https://www.disgenet.org/browser/0/1/0/C0016399
Set type: disease
Association: gene-disease associations curated from genetic association studies
Measurement: genetic association by data aggregation from genome-wide association and other genetic association studies

Genes (1332):
A1BG, ABAT, ABCA1, ABCA2, ABCB1, ABCB6, ABCC1, ABCC2, ABCC5, ABCC9, ABCD1, ABCG1, ABCG2, ABCG4, ABHD6, ABR, ACADS, ACE, ACHE, ACMSD, ACOT7, ACP1, ACR, ACSM3, ACTB,
ACTG1, ADA, ADAM10, ADAM22, ADAM23, ADARB1, ADCY9, ADCYAP1, ADD1, ADGRG1, ADGRV1, ADIPOQ, ADK, ADORA1, ADORA2A, ADRA1D, ADRA2A, ADRA2B, AFF2, AFG2A, AFM, AGER, AGMO, AGT, AGTR1,
AGTR2, AHSA1, AIF1, AIFM1, AIMP2, AK2, AKAP6, AKR1C3, AKT1, AKT3, ALB, ALDH5A1, ALDH6A1, ALDH7A1, ALG13, ALG6, ALOX15, ALPL, AMPD2, AMT, ANK2, ANKH, ANKRD11, ANXA1, AP2M1,
AP3D1, AP3M2, APBA2, APEX2, APLP1, APOBEC1, APOE, APP, APRT, AQP1, AQP4, AQP6, AQP9, AR, ARF6, ARFGEF1, ARFGEF2, ARHGEF15, ARHGEF2, ARHGEF7, ARHGEF9, ARID1B, ARPC2, ARSA, ARSD,
ARX, ASAH1, ASCL1, ASIC2, ASTN1, ASXL3, ATF3, ATL1, ATM, ATP1A2, ATP1A3, ATP6AP2, ATP6V0A2, ATP6V1A, ATP6V1B2, ATP7A, ATRX, ATXN10, AUTS2, AVP, AZGP1, BABAM2, BACE1, BAD, BAG6,
BBS1, BBS4, BCHE, BCKDK, BCL11A, BCL2, BCL2L2, BCL9, BCO2, BCS1L, BDKRB1, BDKRB2, BDNF, BECN1, BEST1, BHLHE22, BIN1, BMP4, BNIP3, BRAF, BRAT1, BRD2, BRD4, BSN, BTN1A1,
C12orf57, C1QA, C3, C9orf72, CABP1, CACHD1, CACNA1A, CACNA1B, CACNA1C, CACNA1D, CACNA1E, CACNA1G, CACNA1H, CACNA1I, CACNA1S, CACNA2D1, CACNA2D2, CACNB4, CACNG2, CADPS2, CALB1, CALB2, CALCA, CALHM1, CAMK2D,
CAMK4, CAMKK2, CAMSAP2, CAP1, CAPN1, CAPN5, CAPRIN1, CASP1, CASP3, CASP8, CASP8AP2, CASP9, CASR, CAST, CAT, CCDC6, CCK, CCL2, CCL3, CCL4, CCM2, CCN3, CCR2, CD34, CD36,
CD38, CD68, CDC42, CDH1, CDK1, CDK5, CDK5RAP3, CDKL5, CDX2, CDYL, CELF4, CEP128, CERS1, CERT1, CFH, CFLAR, CFP, CHD2, CHD7, CHDH, CHI3L1, CHL1, CHMP1B, CHRFAM7A, CHRM1,
CHRM2, CHRM3, CHRNA2, CHRNA4, CHRNA7, CHRNB2, CIC, CISH, CLC, CLCN1, CLCN2, CLCN4, CLCN6, CLCN7, CLN8, CLOCK, CLPB, CLTC, CLU, CMA1, CNKSR1, CNKSR2, CNN3, CNNM2, CNP,
CNR1, CNR2, CNTN2, CNTN6, CNTNAP2, CNTNAP4, COL18A1, COL1A1, COL2A1, COL4A1, COL4A5, COMT, COQ8A, COTL1, COX8A, CP, CPA1, CPA6, CPLX1, CPT1A, CRAMP1, CREB1, CREBBP, CREBZF, CRH,
CRHBP, CRIP1, CRIP2, CRISP2, CRISPLD2, CRK, CRP, CRTC1, CSF1R, CSF2, CSNK1E, CSNK2B, CSTB, CTNNB1, CTNND2, CTSB, CTSD, CUL4B, CUX1, CUX2, CX3CR1, CXCL1, CXCL12, CXCL13, CXCR2,
CXCR4, CXCR5, CYBB, CYFIP1, CYP19A1, CYP1A1, CYP1A2, CYP2B6, CYP2C18, CYP2C19, CYP2C9, CYP2D6, CYP3A4, CYP3A5, DAG1, DAP, DAPK1, DBH, DBN1, DBP, DCAF13, DCX, DDHD2, DDIT3, DDX3X,
DEAF1, DECR1, DEGS1, DEPDC5, DESI1, DFFB, DGKE, DHCR24, DHRS9, DHX40, DIAPH1, DISC1, DLG3, DLG4, DLX1, DLX2, DMBX1, DMD, DNAH8, DNAJC6, DNM1, DNM1L, DNMT1, DNMT3A, DOC2A,
DPM2, DPP4, DPYSL2, DPYSL3, DRC8, DRD2, DRD4, DROSHA, DSCAM, DTNBP1, DUOX1, DUOX2, DUSP26, DXO, DYRK1A, EARS2, ECM1, EEF1A2, EEF2, EEF2K, EFHC1, EFNB3, EGFR, EGR1, EGR2,
EGR3, EHMT2, EIF2A, EIF2S1, EIF2S3, EIF4EBP1, ELAVL2, ELFN1, ELMO1, ELN, ELP1, ELP4, EMC1, ENO2, EPHA3, EPHA4, EPHB1, EPHB2, EPHX1, EPHX2, EPM2A, EPO, EPRS1, ERBB2, ERBB4,
ERMARD, ERN1, ESR1, ESR2, EXOSC3, EXT1, F2, F2R, F9, FABP7, FAM20C, FAM3C, FARS2, FASTK, FBLIM1, FFAR1, FGF12, FGF13, FGF2, FGFR1, FGFR3, FHL2, FIG4, FLNA, FLT4,
FMR1, FN1, FOLR1, FOS, FOSB, FOSL2, FOXD3, FOXG1, FOXO3, FOXO4, FOXP1, FOXP2, FOXRED1, FRRS1L, FST, FTO, FTSJ1, FYN, GAB2, GABARAP, GABBR1, GABBR2, GABPA, GABRA1, GABRA2,
GABRA3, GABRA4, GABRA5, GABRA6, GABRB2, GABRB3, GABRD, GABRG2, GABRR2, GAD1, GAD2, GAL, GALR1, GAP43, GAPDH, GATD3, GC, GCG, GDF1, GDNF, GEMIN2, GFAP, GFER, GHRH, GJA1,
GJA8, GJB2, GJB3, GJD2, GLDC, GLI3, GLO1, GLP1R, GLRA1, GLRA2, GLRA3, GLRB, GLS2, GLUD1, GLUD2, GLUL, GMPPB, GNA14, GNAO1, GNAQ, GNB5, GOPC, GORASP1, GOSR2, GPHN,
GPX1, GRAP2, GREM1, GRIA1, GRIA2, GRIA3, GRIA4, GRIK1, GRIK2, GRIK4, GRIK5, GRIN1, GRIN2A, GRIN2B, GRIN2C, GRIN2D, GRIN3B, GRK5, GRM1, GRM2, GRM3, GRM4, GRM5, GRM7, GRM8,
GRN, GSK3B, GSTM1, GSTM2, GSTT1, GTF2A1L, GUCY2C, HACD1, HAP1, HAX1, HBEGF, HCAR1, HCLS1, HCN1, HCN2, HCN4, HCRT, HDAC2, HDAC4, HDAC9, HECW2, HES1, HIF1A, HIP1, HK1,
HLA-A, HLA-B, HMGB1, HNF4A, HNRNPU, HOMER1, HP, HPGDS, HRC, HSP90AA1, HSP90AB1, HSPA4, HSPB1, HSPB2, HSPB3, HSPB6, HSPBAP1, HSPG2, HTR1A, HTR2A, ICAM1, IDH1, IDH2, IDO1, IDS,
IER3IP1, IFNG, IGF1, IGFALS, IL10, IL13, IL17A, IL18, IL1A, IL1B, IL1RN, IL2, IL2RB, IL4, IL6, IL7, ILK, INO80, INS, INSR, IQSEC2, IRF2BPL, IRS1, IRS2, ISYNA1,
ITGA5, ITSN2, JAG1, JRK, JUN, JUNB, JUND, KANSL1, KCNA1, KCNA2, KCNAB1, KCNAB2, KCNB1, KCNC1, KCNC4, KCND2, KCND3, KCNE1, KCNH1, KCNH2, KCNH5, KCNH7, KCNIP3, KCNJ10, KCNJ11,
KCNJ6, KCNJ9, KCNK10, KCNK2, KCNK3, KCNK5, KCNK9, KCNMA1, KCNMB3, KCNMB4, KCNQ1, KCNQ2, KCNQ3, KCNQ4, KCNQ5, KCNT1, KCNT2, KCNV2, KCTD7, KDM1A, KDM5C, KDR, KEAP1, KHSRP, KIF22,
KIF4A, KIF5A, KIF5C, KL, KLHL1, KLHL29, KLK1, KLK8, KLKB1, KMT2A, KMT2D, KMT2E, KNG1, KRAS, KRIT1, KRT10, KRT5, L2HGDH, LAIR1, LAMB1, LAMC2, LAMC3, LAT, LEP, LEPR,
LEPROT, LETM1, LGALS14, LGI1, LGI2, LGI4, LGSN, LIAS, LIFR, LLGL1, LMAN2L, LMNA, LMNB2, LNPEP, LOC101060233, LOC102724023, LOC102724428, LOC285423, LPA, LPL, LRFN4, LRP2, LTBP3, MAGEE1, MAGI2,
MAOA, MAP2, MAP6, MAPK1, MAPK10, MAPK14, MAPK8, MAPK8IP3, MAPT, MARCHF1, MARCHF6, MARS1, MAST4, MATN4, MBD5, MBP, MCAT, MCF2L, MCTS1, MDGA2, MDM2, MDM4, ME2, MECP2, MED1,
MEF2A, MEF2C, MFAP1, MGAT1, MICA, MICAL1, MIF, MLLT3, MMEL1, MMP2, MMP3, MMP8, MMP9, MOG, MOK, MPLKIP, MPO, MSC, MSH3, MST1, MT-CO1, MT-CO2, MT-CO3, MT-CYB, MT-ND3,
MT-ND6, MTHFD1, MTHFR, MTOR, MTR, MTRR, MUSK, MVP, MYD88, NANS, NAPA, NAPB, NARS2, NBEA, NDRG4, NDUFA13, NEDD4L, NEFL, NES, NEUROD1, NEXMIF, NF2, NFE2L2, NFKB1, NGF,
NGFR, NHERF2, NHLRC1, NHS, NID1, NIPA1, NIPA2, NKX2-1, NKX6-2, NLGN2, NLRP1, NLRP3, NNMT, NONO, NOS1, NOS2, NOS3, NPAS4, NPFF, NPR2, NPRL2, NPRL3, NPTN, NPY, NPY1R,
NPY2R, NR1H2, NR1I2, NR3C1, NR3C2, NR4A2, NRAS, NRG1, NRP2, NRXN1, NRXN3, NSD1, NSF, NT5E, NTF3, NTNG1, NTNG2, NTRK1, NTRK2, NUFIP2, NUP98, NUS1, NWD1, ODC1, OGA,
OLFML3, OPHN1, OPN1MW, OPN1MW2, OPN5, OPRD1, OPRK1, OPRL1, OPRM1, OR10A4, OR2AG1, OTUD6B, OTX1, OXT, P2RX2, P2RX4, P2RX7, P2RY12, P4HB, PACS1, PACS2, PADI4, PAFAH1B1, PAG1, PAK3,
PAM, PANX1, PANX2, PARK7, PARP1, PARS2, PAX3, PAX6, PCDH10, PCDH12, PCDH19, PCDH7, PCDHB4, PCMT1, PCP4, PDE10A, PDE5A, PDGFB, PDHA1, PDLIM7, PDP1, PDPK1, PDXP, PDYN, PEX5,
PEX5L, PHEX, PHF6, PHGDH, PHLDA1, PHOX2A, PHOX2B, PICK1, PIGA, PIGH, PIGM, PIGN, PIGO, PIGQ, PIGT, PIGW, PIK3CA, PIK3CB, PIK3CD, PIK3CG, PIK3R4, PITX2, PLA2G1B, PLA2G4A, PLA2G6,
PLAT, PLAU, PLCB1, PLCG1, PLD1, PLD2, PLK3, PLN, PLP1, PLPBP, PLXNA1, PLXNB1, PMP22, PMPCA, PNPLA6, PNPO, POGZ, POLDIP2, POLG, POMC, POU2F1, PPARA, PPARG, PPIA, PPIG,
PPP1CB, PPP3CA, PQBP1, PRDM8, PRDX1, PRDX5, PRICKLE1, PRICKLE2, PRKCA, PRKCB, PRKCD, PRKG1, PRKG2, PRL, PRM3, PRNP, PRODH, PROS1, PRRT2, PRSS55, PSEN1, PSEN2, PSIP1, PTCH1, PTEN,
PTGES, PTGS1, PTGS2, PTH, PTHLH, PTK2B, PTOV1, PTPA, PTPN11, PTPN23, PTPN4, PTPRD, PTPRK, PTPRZ1, PUM2, PURA, PVALB, PYCARD, QARS1, RAB39B, RACK1, RAI1, RALBP1, RAN, RAPGEF2,
RARRES2, RARS2, RASA1, RASGRF1, RBFOX1, RBFOX2, RBFOX3, RBPJ, RECK, RELA, RELN, REM1, REN, REST, RET, RETN, RGMA, RGS4, RGS6, RHOBTB2, RHOT1, RMDN1, RMDN2, RMDN3, RNASE12,
RNASET2, RNF19A, RORA, RORB, RPL10, RPS19, RPS27A, RRBP1, RTCA, RTN4, RUNX2, RYR2, S100A1, S100A10, S100B, SAMD12, SATB2, SC5D, SCAF11, SCARB2, SCGB1D4, SCN1A, SCN1B, SCN2A, SCN2B,
SCN3A, SCN3B, SCN4A, SCN5A, SCN7A, SCN8A, SCN9A, SCNN1D, SEC14L2, SEC24D, SELENOP, SELENOW, SELP, SEMA3C, SEMA6A, SEMA7A, SERPINB6, SERPINE1, SERPING1, SETD1A, SETD1B, SETD2, SEZ6, SGCE, SGK1,
SGSM3, SH3GL2, SHANK3, SHBG, SHC2, SHH, SHMT1, SHROOM4, SIGLEC7, SIK1, SIRT1, SIRT3, SLA2, SLC12A1, SLC12A2, SLC12A3, SLC12A5, SLC12A6, SLC13A5, SLC16A1, SLC16A7, SLC17A6, SLC17A7, SLC18A2, SLC18A3,
SLC1A1, SLC1A2, SLC1A3, SLC20A2, SLC22A1, SLC25A21, SLC25A22, SLC27A4, SLC28A1, SLC2A1, SLC2A3, SLC2A4RG, SLC32A1, SLC33A1, SLC35A2, SLC35A3, SLC35F1, SLC35G1, SLC44A3, SLC45A1, SLC46A1, SLC4A10, SLC4A3, SLC52A2, SLC5A2,
SLC5A6, SLC6A1, SLC6A11, SLC6A12, SLC6A13, SLC6A3, SLC6A4, SLC6A8, SLC6A9, SLC7A11, SLC7A3, SLC7A5, SLC8A1, SLC8A3, SLC9A1, SLC9A9, SLCO1A2, SLCO2B1, SLIT2, SMAD3, SMC1A, SMG6, SMOX, SMS, SMUG1,
SNAP25, SNCA, SND1, SNIP1, SNX25, SOD1, SOD2, SORBS1, SORCS2, SOS1, SOX1, SOX11, SOX2, SOX7, SP1, SPAG1, SPAG8, SPARCL1, SPAST, SPDEF, SPG11, SPTAN1, SPZ1, SRCIN1, SRF,
SRI, SRPX2, SRR, SST, SSTR1, SSTR2, ST3GAL3, ST8SIA2, STAMBP, STARD7, STAT3, STON1, STON1-GTF2A1L, STRADA, STX1A, STX1B, STXBP1, SUCLA2, SUCO, SV2A, SV2B, SV2C, SYBU, SYCE1L, SYN1,
SYN2, SYN3, SYNGAP1, SYNJ1, SYNM, SYNPO, SYP, SYT1, SYT2, SZT2, TAC1, TACR1, TANC2, TAP1, TARP, TARS2, TAS2R38, TAT, TBC1D24, TBC1D9, TBCD, TBCK, TBL1XR1, TCF3, TCF4,
TCOF1, TEK, TERT, TESC, TFCP2, TFPI, TGFB1, TGIF1, TGM6, TH, THBS1, THOP1, TIGAR, TIMM50, TIMM8A, TIMP4, TK2, TLE4, TLE5, TLN2, TLR2, TLR3, TLR4, TLR7, TMCO1,
TMEM25, TMTC3, TMX1, TNF, TNFRSF10A, TNFRSF13C, TNFRSF1A, TNFRSF1B, TNFSF10, TNFSF11, TNFSF13B, TNFSF14, TNK2, TNRC6A, TOMM40, TOP3B, TP53, TP73, TPH2, TPO, TPP1, TPSG1, TRAF1, TRAPPC10, TREM2,
TRH, TRIB3, TRIO, TRMT10A, TRPC5, TRPM2, TRPM3, TRPM6, TRPM8, TRPV1, TRPV4, TSC1, TSC2, TSEN15, TSHR, TSPAN31, TSPAN6, TSPEAR, TSPO, TUBA1A, TUBA1B, TUBA3E, TUBB2A, TUBB3, TUBG1,
TWNK, TXNRD1, TYMS, UBC, UBE3A, UBE4A, UBQLN1, UBTF, UCHL1, UCP2, UGT1A3, UGT1A4, UGT1A6, UGT1A9, UGT2B15, UGT2B7, UGT8, UPF1, UQCC2, UROD, VAMP2, VARS1, VARS2, VCAM1, VCP,
VDAC1, VDAC2, VDR, VEGFA, VEGFC, VIM, VIP, VPS13A, VRK2, WAS, WASL, WDR37, WDR45, WDR59, WDR73, WNK1, WNK3, WNT3A, WWOX, YWHAG, ZACN, ZDHHC24, ZDHHC8, ZDHHC9, ZEB2,
ZFHX3, ZFYVE26, ZFYVE9, ZNF44, ZNF804A, ZSCAN25, ZWINT
